Set: snca
Organism: Homo sapiens
Source: Harmonizome dataset GeneRIF Biological Term Annotations
Set type: biological term
Association: gene-biological term associations from literature-supported statements describing functions of genes
Measurement: association by literature curation
synuclein, alpha (non A4 component of amyloid precursor). Alpha-synuclein is a member of the synuclein family, which also includes beta- and gamma-synuclein. Synucleins are abundantly expressed in the brain and alpha- and beta-synuclein inhibit phospholipase D2 selectively. SNCA may serve to integrate presynaptic signaling and membrane trafficking. Defects in SNCA have been implicated in the pathogenesis of Parkinson disease. SNCA peptides are a major component of amyloid plaques in the brains of patients with Alzheimer's disease. Four alternatively spliced transcripts encoding two different isoforms have been identified for this gene. [provided by RefSeq, Mar 2009] (NCBI Entrez Gene Database, 6622)

Genes (17):
PARP1 MAPK1 LRRK2 FGF20 PINK1 MAPT DNM1L PRKN MAPK3 SNCB YY1 SNCG SNCA PARK7 APOE RABAC1 BST1
